MSpaapap
Caenorhabditis elegans, Alliance of Genome Resources curated wild-type expression

embryonic cell

Identifier: WBbt:0006474
Parent terms: is a embryonic cell

Genes expressed here (2):
- egl-18 (Putative transcription factor egl-18): (Nematoda Life Stage, in situ reporter) PMID:11532911
- elt-6 (Transcription factor elt-6): (Nematoda Life Stage, in situ reporter) PMID:11532911
